Organism: Rattus norvegicus
Source: miEAA, miRBase Seed family mature

microRNAs (2):
rno-miR-299a-5p, rno-miR-299b-5p

microRNA set: GGUUUAC
